Intestinal Polyps
Homo sapiens, Rat Genome Database disease ontology annotations

Discrete abnormal tissue masses that protrude into the lumen of the INTESTINE. A polyp is attached to the intestinal wall either by a stalk, pedunculus, or by a broad base.

Identifier: DOID:9001642
Synonyms: Intestinal Polyp
Parent terms: is a Polyps
Child terms with annotated genes: Colonic Polyps (12)
Evidence codes: EXP inferred from experiment; IAGP association of genotype and phenotype; ISO sequence orthology

Genes annotated directly (13):
- JUN (Jun proto-oncogene, AP-1 transcription factor subunit): EXP from CTD PMID:12584176
- CHEK2 (checkpoint kinase 2): IAGP from ClinVar PMID:10617473
- AXIN2 (axin 2): ISO PMID:11809809
- MLH1 (mutL homolog 1): IAGP PMID:25561800
- SERPINE1 (serpin family E member 1): treatment, ISO PMID:18258607
- MYD88 (MYD88 innate immune signal transduction adaptor): ameliorates, ISO PMID:17615359
- CCND1 (cyclin D1): EXP from CTD PMID:12584176
- MAP3K8 (mitogen-activated protein kinase kinase kinase 8): ISO PMID:22451924
- GNRH1 (gonadotropin releasing hormone 1): EXP from CTD PMID:24431404
- APC (APC regulator of Wnt signaling pathway): EXP from CTD PMID:12189188
- PKD1 (polycystin 1, transient receptor potential channel interacting): IAGP from ClinVar PMID:25741868
- PTGS1 (prostaglandin-endoperoxide synthase 1): EXP from CTD PMID:10753194
- PTGS2 (prostaglandin-endoperoxide synthase 2): EXP from CTD PMID:10753194

Further genes annotated to more specific terms (10):
- ILK (integrin linked kinase)
- PMS1 (PMS1 homolog 1, mismatch repair system component)
- TRPM7 (transient receptor potential cation channel subfamily M member 7)
- SEMA4A (semaphorin 4A)
- ALOX5 (arachidonate 5-lipoxygenase)
- GHR (growth hormone receptor)
- HDAC2 (histone deacetylase 2)
- MIR155 (microRNA 155)
- PMS2 (PMS1 homolog 2, mismatch repair system component)
- CYP24A1 (cytochrome P450 family 24 subfamily A member 1)
